Organism: Rattus norvegicus
Source: Gene Ontology annotations
Aspect: biological process
Evidence codes: IEA electronic annotation; ISO sequence orthology

Genes annotated directly (1):
- Cenpe (centromere protein E): involved in, IEA; ISO

GO term: microtubule plus-end directed mitotic chromosome migration
The cell cycle process in which chromosomes that are laterally attached to one or more mitotic spindle microtubules migrate towards the spindle equator via plus-end-directed movement along the microtubules. This process is part of mitotic metaphase plate congression.
Identifier: GO:0099606
Synonyms: plus-end directed chromosome gliding
Parent terms: is a microtubule-based movement; is a chromosome localization; is a establishment of localization in cell; is a establishment of organelle localization; is a mitotic cell cycle process; part of mitotic metaphase chromosome alignment
